Set: Large auricle
Species: Homo sapiens
Database: Enrichr library DisGeNET
Set type: genes associated with a disease
Resource: https://www.disgenet.org

Genes (133):
- AGPAT2 (1-acylglycerol-3-phosphate O-acyltransferase 2)
- AIP (AHR interacting HSP90 co-chaperone)
- AKT1 (AKT serine/threonine kinase 1)
- ALDH18A1 (aldehyde dehydrogenase 18 family member A1)
- ALG3 (ALG3 alpha-1,3- mannosyltransferase)
- ANKRD11 (ankyrin repeat domain 11)
- AP1S2 (adaptor related protein complex 1 subunit sigma 2)
- AP3D1 (adaptor related protein complex 3 subunit delta 1)
- APC2 (APC regulator of Wnt signaling pathway 2)
- ASNS (asparagine synthetase (glutamine-hydrolyzing))
- BAZ1B (bromodomain adjacent to zinc finger domain 1B)
- BMP4 (bone morphogenetic protein 4)
- BRAF (B-Raf proto-oncogene, serine/threonine kinase)
- BRWD3 (bromodomain and WD repeat domain containing 3)
- BSCL2 (BSCL2 lipid droplet biogenesis associated, seipin)
- CASK (calcium/calmodulin dependent serine protein kinase)
- CBL (Cbl proto-oncogene)
- CEP120 (centrosomal protein 120)
- CHRNA1 (cholinergic receptor nicotinic alpha 1 subunit)
- CIT (citron rho-interacting serine/threonine kinase)
- CLIC2 (CLIC family member 2)
- CLIP2 (CAP-Gly domain containing linker protein 2)
- CWC27 (CWC27 spliceosome associated cyclophilin)
- DYRK1A (dual specificity tyrosine phosphorylation regulated kinase 1A)
- DZIP1L (DAZ interacting zinc finger protein 1 like)
- EED (embryonic ectoderm development)
- EIF2S3 (eukaryotic translation initiation factor 2 subunit gamma)
- ELN (elastin)
- EYA1 (EYA transcriptional coactivator and phosphatase 1)
- EZH2 (enhancer of zeste 2 polycomb repressive complex 2 subunit)
- FAR1 (fatty acyl-CoA reductase 1)
- FGFR2 (fibroblast growth factor receptor 2)
- FIBP (FGF1 intracellular binding protein)
- FLNA (filamin A)
- FMR1 (fragile X messenger ribonucleoprotein 1)
- FTSJ1 (FtsJ RNA 2'-O-methyltransferase 1)
- GLI2 (GLI family zinc finger 2)
- GPR101 (G protein-coupled receptor 101)
- GTF2I (general transcription factor IIi)
- GTF2IRD1 (GTF2I repeat domain containing 1)
- HECW2 (HECT, C2 and WW domain containing E3 ubiquitin protein ligase 2)
- HERC1 (HECT and RLD domain containing E3 ubiquitin protein ligase family member 1)
- HHAT (hedgehog acyltransferase)
- INSR (insulin receptor)
- ITGA3 (integrin subunit alpha 3)
- JAG1 (jagged canonical Notch ligand 1)
- KANSL1 (KAT8 regulatory NSL complex subunit 1)
- KCNJ1 (potassium inwardly rectifying channel subfamily J member 1)
- KDM5C (lysine demethylase 5C)
- KDM6A (lysine demethylase 6A)
- KIF1A (kinesin family member 1A)
- KMT2D (lysine methyltransferase 2D)
- KRAS (KRas proto-oncogene, GTPase)
- LAGE3 (L antigen family member 3)
- LIMK1 (LIM domain kinase 1)
- LMNA (lamin A/C)
- MAN2B1 (mannosidase alpha class 2B member 1)
- MAP2K1 (mitogen-activated protein kinase kinase 1)
- MAP2K2 (mitogen-activated protein kinase kinase 2)
- MECP2 (methyl-CpG binding protein 2)
- MED13L (mediator complex subunit 13L)
- MGAT2 (alpha-1,6-mannosyl-glycoprotein 2-beta-N-acetylglucosaminyltransferase)
- MGP (matrix Gla protein)
- MMACHC (metabolism of cobalamin associated C)
- MPLKIP (M-phase specific PLK1 interacting protein)
- NAA10 (N-alpha-acetyltransferase 10, NatA catalytic subunit)
- NALCN (sodium leak channel, non-selective)
- NBN (nibrin)
- NDE1 (nudE neurodevelopment protein 1)
- NDP (norrin cystine knot growth factor NDP)
- NECTIN1 (nectin cell adhesion molecule 1)
- NHS (NHS actin remodeling regulator)
- NSD1 (nuclear receptor binding SET domain protein 1)
- NUP107 (nucleoporin 107)
- OPHN1 (oligophrenin 1)
- OSGEP (O-sialoglycoprotein endopeptidase)
- OTUD6B (OTU deubiquitinase 6B)
- PACS1 (phosphofurin acidic cluster sorting protein 1)
- PAK3 (p21 (RAC1) activated kinase 3)
- PAX1 (paired box 1)
- PCLO (piccolo presynaptic cytomatrix protein)
- PGAP1 (post-GPI attachment to proteins inositol deacylase 1)
- PHF6 (PHD finger protein 6)
- PHGDH (phosphoglycerate dehydrogenase)
- PIEZO2 (piezo type mechanosensitive ion channel component 2)
- PIK3R1 (phosphoinositide-3-kinase regulatory subunit 1)
- PKHD1 (PKHD1 ciliary IPT domain containing fibrocystin/polyductin)
- PMM2 (phosphomannomutase 2)
- POLR1A (RNA polymerase I subunit A)
- PQBP1 (polyglutamine binding protein 1)
- PSAT1 (phosphoserine aminotransferase 1)
- PSMB8 (proteasome 20S subunit beta 8)
- PTCH1 (patched 1)
- PTDSS1 (phosphatidylserine synthase 1)
- PTEN (phosphatase and tensin homolog)
- RAB18 (RAB18, member RAS oncogene family)
- RAB3GAP1 (RAB3 GTPase activating protein catalytic subunit 1)
- RAB3GAP2 (RAB3 GTPase activating non-catalytic protein subunit 2)
- RAP1A (RAP1A, member of RAS oncogene family)
- RAP1B (RAP1B, member of RAS oncogene family)
- RBMX (RNA binding motif protein X-linked)
- RFC2 (replication factor C subunit 2)
- SALL1 (spalt like transcription factor 1)
- SETD2 (SET domain containing 2, histone lysine methyltransferase)
- SHANK3 (SH3 and multiple ankyrin repeat domains 3)
- SHOC2 (SHOC2 leucine rich repeat scaffold protein)
- SIM1 (SIM bHLH transcription factor 1)
- SIN3A (SIN3 transcription regulator family member A)
- SLC12A6 (solute carrier family 12 member 6)
- SLC16A2 (solute carrier family 16 member 2)
- SLC2A10 (solute carrier family 2 member 10)
- SLC6A17 (solute carrier family 6 member 17)
- SLC9A6 (solute carrier family 9 member A6)
- SSR4 (signal sequence receptor subunit 4)
- SUZ12 (SUZ12 polycomb repressive complex 2 subunit)
- TAF1 (TATA-box binding protein associated factor 1)
- TAFAZZIN (tafazzin, phospholipid-lysophospholipid transacylase)
- TBC1D20 (TBC1 domain family member 20)
- TBL2 (transducin beta like 2)
- TBX22 (T-box transcription factor 22)
- TOE1 (target of EGR1, exonuclease)
- TP53RK (TP53 regulating kinase)
- TPRKB (TP53RK binding protein)
- TRIO (trio Rho guanine nucleotide exchange factor)
- TRPS1 (transcriptional repressor GATA binding 1)
- TTI2 (TELO2 interacting protein 2)
- WDR73 (WD repeat domain 73)
- YME1L1 (YME1 like 1 ATPase)
- ZBTB20 (zinc finger and BTB domain containing 20)
- ZMPSTE24 (zinc metallopeptidase STE24)
- ZNF592 (zinc finger protein 592)
- ZNF81 (zinc finger protein 81)
- ZNHIT3 (zinc finger HIT-type containing 3)
